Set: nat1
Species: Homo sapiens
Database: Harmonizome dataset GeneRIF Biological Term Annotations
Description: N-acetyltransferase 1 (arylamine N-acetyltransferase). This gene is one of two arylamine N-acetyltransferase (NAT) genes in the human genome, and is orthologous to the mouse and rat Nat2 genes. The enzyme encoded by this gene catalyzes the transfer of an acetyl group from acetyl-CoA to various arylamine and hydrazine substrates. This enzyme helps metabolize drugs and other xenobiotics, and functions in folate catabolism. Multiple transcript variants encoding different isoforms have been found for this gene. [provided by RefSeq, Aug 2011] (NCBI Entrez Gene Database, 9)
Set type: biological term
Association: gene-biological term associations from literature-supported statements describing functions of genes
Measurement: association by literature curation

Genes (15):
ERCC2, GSTP1, GSTT1, XRCC1, NAT2, XRCC3, CYP2D6, COMT, CYP1A1, HSF1, GSTM1, NAT1, SLC6A2, CYP1A2, SULT1A1
